# blood circulation

Organism: Macaca mulatta
Source: Gene Ontology annotations
Aspect: biological process
Evidence codes: IBA biological aspect of ancestor; IEA electronic annotation

The flow of blood through the body of an animal, enabling the transport of nutrients to the tissues and the removal of waste products.

Genes annotated directly (1):
- F5 (coagulation factor V): involved in, IBA

Genes annotated directly: involved in, IEA (6):
- NPR2 (natriuretic peptide receptor 2)
- NOS3 (nitric oxide synthase 3)
- ATP1A4 (ATPase Na+/K+ transporting subunit alpha 4)
- ATP1A2 (ATPase Na+/K+ transporting subunit alpha 2)
- UTS2R (urotensin 2 receptor)
- ACVRL1 (activin A receptor like type 1)

Further genes annotated to more specific terms (207):
CACNB2, KCNJ8, GNA12, CASQ2, LOC719436, ZDHHC21, SCN1A, TTN, CYP11B2, PLEC, PREP, SLC2A5, ERAP2, EDN3, SCN2B, ADRB1, ADRA1A, VEGFA, BDKRB2, FGB, ANGPT1, PRCP, ADRA2C, FGG, TRPV4,
HRH1, ADRA2A, KCNE3, HTR2B, SGCD, KCNJ5, TAC3, ADIPOQ, AVPR1A, RNLS, ACE, KCNE5, GCLM, AVPR2, QRFP, AGTRAP, NPR1, CALHM5, FGA, ID2, SCPEP1, GPX1, C9H10orf71, PKP2, ITGA9,
ADM, NPPB, P2RX4, CORIN, MYL7, GPR4, C2CD4A, MYL9, RANGRF, AVP, MME, SRC, ACTC1, KCNE4, HTR1D, MYL3, SGCG, PDE2A3, COL1A2, OXGR1, OCLN, BCR, TJP1, HTR1B, DRD5,
GATA6, TJP3, CDC45, FYN, DRD1, CDH5, F6ZX97, ANPEP, MRPS6, DLL1, KCNQ1, ENPEP, GLP1R, EDN1, SH3GL2, CSRP3, ACE2, AGTR2, ERAP1, ANK2, ROCK1, TNNC1, HRH2, RAMP2, CYP11B1,
SCN5A, F2R, GPR37L1, LOC708732, GNA11, ADRB3, ITGB1, MYH13, PRKG1, A0A1D5R8D2, KCNK3, ADM5, GCH1, ATP1B1, SCN1B, LNPEP, TNNI1, NOS1, FBN1, WNK1, CACNA1D, C2CD4B, CARTPT, ADRA1B, UTS2,
NPPA, KLK3, AGT, ADCY6, DOCK4, TGFB1, CACNA2D1, SLIT2, RYR2, GPER1, FERMT2, ADRA1D, TPM1, SCN4B, GRK2, NOS2, APOE, AVPR1B, MYL2, KLK1, OXTR, KCNJ2, SOD1, PDE1C, GSN,
BMPR2, TNNT2, EMILIN1, DOCK5, ADM2, AGTR1, YES1, LRP5, TNNI2, ADRB2, DMD, DLG1, RGS2, F2RL1, KCNMA1, HTR7, UTS2B, PLVAP, GPD1L, SCN3B, ATP6AP2, TBXA2R, ECE1, ITGA4, PIK3CA,
PDE3A, CPS1, SVEP1, OR51E2, KCNH2, REN, MYL4, CACNA1C, DDAH1, EDNRB, KCNA5, WNK4, PTPRJ, SGCZ, MYH6, GCLC, EDNRA, PRKAA1, TJP2, FGR, SERPINF2, P2RY2, HTR1A, INS, KNG1,
CPA3, EDN2, DNM1L, ATP2B1, ADORA2B, BMP6, ADRA2B

Identifier: GO:0008015
Parent terms: is a circulatory system process
Child terms with annotated genes: regulation of blood pressure (85); regulation of vascular permeability (34); heart contraction (55); blood vessel diameter maintenance (71)
